Organism: Homo sapiens
Source: GenCC gene-disease validity submissions

Genes (4):
- SMARCE1 (SWI/SNF related BAF chromatin remodeling complex subunit E1): definitive (autosomal dominant, Ambry Genetics); definitive (autosomal dominant, ClinGen) PMID:16135788 PMID:19245665; definitive (autosomal dominant, G2P) PMID:25143307
- PDGFB (platelet derived growth factor subunit B): limited (autosomal dominant, Ambry Genetics); limited (unknown, Labcorp Genetics (formerly Invitae)) PMID:2212004
- MN1 (MN1 proto-oncogene, transcriptional regulator): limited (autosomal dominant, Ambry Genetics)
- NF2 (NF2, moesin-ezrin-radixin like (MERLIN) tumor suppressor): limited (unknown, Ambry Genetics)

Disease: familial meningioma
Identifier: MONDO:0011789
